PMC5603565-41598 2017 12087 MOESM2 ESM.xls-up And Down Regulated genes-Unnamed 1
Homo sapiens, Enrichr library Rummagene signatures

Study: PMC5603565
Set type: gene sets mined from supplementary tables of open-access papers
Resource: https://rummagene.com/

Labelled up (387):
EMP1, RPS23, SMAD4, AKAP13, KDELR2, RPL6, NMB, SP110, GBP2, CBS, FCGBP, RGS1, SDCBP, SLC11A2, TEAD1, DGCR2, CD99, P4HA1, MTAP, EEF1A1P5, SERPINH1, ILF3, CLCN3, ANP32B, SMTN,
MXI1, DHX38, FCGRT, CDH11, PPP4R1, MAML1, TCF7L2, NAB1, SP3, PDK4, TCF12, TFAP2A, CBX5, ODC1, DARS1, CTSS, BMP7, NAGLU, IGF1R, PTK7, RPLP0P6, PROS1, NFE2L2, WWP2, HMBS,
SLC2A5, CD44, ANXA5, TNFRSF1A, HCLS1, SKIL, HADHA, DDR2, WRN, TNPO1, GAB1, CP, KHSRP, ARHGEF6, CREBBP, MAP3K14, COL4A3, CD151, PRKDC, IRF7, APBB2, TIA1, ADK, DVL3, EEF1A1,
RPLP0, RAD51, LGALS3BP, COPB2, IRAK1, DENND2B, ITGB2, BCHE, SNX1, SOX3, SAFB2, PRKAR2A, RHOA, ZNF600, EPRS1, STK3, GSPT1, TCF4, DDX3X, RAB31, EIF4B, P4HB, RFX5, PRCP, JAK1,
GAS1, RBBP4, RPS25, SERPINA3, C1R, AKR1B1, ITGA6, KIF22, PHKA1, SFPQ, PPP1R10, NFKBIA, VGLL4, NRF1, UBE2C, POR, PPP2R5A, PTN, HEXA, AZGP1, SELL, SEC14L1, JMJD1C, CTSO, POU4F1,
CSRP2, TGFBR1, LRP1, MTMR3, APOC1, PPIF, EPHB1, ZNF493, FBL, CLNS1A, SEC23B, KIF14, PCLAF, SND1, TTLL4, PDE3A, GPSM2, PMP2, NASP, SHC1, TCEA1, SH3BP2, SGCB, LASP1, BMPR1A,
CPS1, JAG1, TGFB1, GBP3, PPFIA1, PCBP2, KIAA0040, EFEMP1, TDG, RPS9, PRKY, HK2, SIAH1, CANX, POLR2J3, BARD1, MRE11, SOX4, ABHD2, ZNF76, MCM3, RAF1, TCF3, TIMP4, RPS19,
FUBP3, GCDH, MAPKAPK3, FUS, TAF1, BCL6, SNAP23, CFLAR, TNIP1, SLC15A2, TFDP1, MAPK7, ALDH3A2, COL6A1, ABL1, WNT5A, CCND1, RNPEP, PAK2, TFPI, TRIB2, HDAC1, MASP1, RPL29, MTM1,
TOP1, IFRD1, IGF2R, B2M, HIP1, EGFR, DAD1, PBX3, WWOX, PDGFRA, CTDSP2, TAF1L, TOB2, ILK, AGT, CSTF2, STAT3, MKRN3, ETV6, CALCRL, TPR, RPL32, SHMT2, PKN2, CBLB,
BLMH, NCOA6, PMS1, GNAI3, DECR1, CUL4A, EIF2B1, TNC, TAF1C, ZNF32, ID1, DTNA, TFDP3, LPP, RAD52, PTPN11, SYK, ID4, MEST, VAT1, PSMB8, GTF2F2, PAPPA, SF1, SCARB1,
KARS1, SNTB1, NFIX, AHNAK, RYK, GBP1, AR, STAG1, PYGL, MDC1, TARS1, KIF11, CD14, RPS15A, F2R, ABCD3, RGL2, SMOX, DYRK2, NCBP2, MTA1, NT5C2, ATM, MAPKAPK2, LIFR,
ASCL1, ZNF24, FHL1, HYAL2, NONO, NFIB, FN1, CALD1, FYN, SNX19, PSME1, ID3, PPP1CC, POLR2G, PARP4, DDX17, PEA15, SSRP1, SSBP1, KIF2C, PON2, RIN2, ARHGDIB, SEPHS1, TYK2,
RBM6, RELA, COMT, EEF2, DPF2, EWSR1, CSK, RPS5, TSC2, CLK2, RFX3, LBR, CXCR4, CHD4, RBM5, RBBP6, F2RL1, CDH2, RPS28, ETV1, MTHFD2, CYBB, GNA13, NUP160, ITPR2,
PTPRZ1, CBL, NFATC3, SON, SEMA5A, USP8, TP53, CDKN1A, PAPOLA, HAPLN1, TJP1, SF3A1, FPGS, NUP188, HMGN2, COG2, CASP2, TARBP2, PPP4C, MFAP3, DBN1, CDC25A, TXNIP, INHBB, COL4A1,
SMAD1, MAPRE1, AKAP1, RPA1, NUP88, E2F5, ZNF3, COL4A4, LMAN1, UBE2H, ZFX, SMARCC1, PRR3, SLC12A4, NCBP2L, PFN1, RPS14, CBX3, MDFI, POLR2J2, POLR2J, GYPC, NAP1L1, HNMT, LRRC17,
GAA, RASSF2, ARPC1B, FLNB, MCM5, SPARC, LMNB1, TIMP3, MGAT1, PRKX, PCCB, TFCP2
